Organism: Candida albicans SC5314
Source: Gene Ontology annotations
Aspect: cellular component
Evidence codes: IBA biological aspect of ancestor

Genes annotated directly: part of, IBA (4):
- CAALFM_C104560WA (ubiquitin-protein ligase)
- CAALFM_C305850WA (glucose-induced degradation complex subunit)
- CAALFM_C502450WA (glucose-induced degradation complex subunit)
- CAALFM_C703240WA (glucose-induced degradation complex subunit)

GO term: GID complex
A protein complex with ubiquitin ligase activity that, in Saccharomyces cerevisiae, is involved in proteasomal degradation of fructose-1,6-bisphosphatase (FBPase) and phosphoenolpyruvate carboxykinase during the transition from gluconeogenic to glycolytic growth conditions. It appears to play a broader role in cellular homeostasis and development in other species.
Identifier: GO:0034657
Synonyms: C-terminal to LisH complex; CTLH complex
Parent terms: is a ubiquitin ligase complex
